Organism: Homo sapiens
Source: Harmonizome dataset GeneRIF Biological Term Annotations
Set type: biological term
Association: gene-biological term associations from literature-supported statements describing functions of genes
Measurement: association by literature curation

Genes (17):
BDNF, BIRC5, CCL20, CKS2, EGFR, EIF4E, GSK3B, HTRA1, KRAS, PMS2, PTGS2, RBAK, SP100, TERT, TP73, XIST, YWHAQ

Set: tumorgenesis
